# defense response

Organism: Gallus gallus
Source: Gene Ontology annotations
Aspect: biological process
Further genes annotated only to more specific terms: 357
Evidence codes: IBA biological aspect of ancestor; IEA electronic annotation; TAS traceable author statement

Reactions, triggered in response to the presence of a foreign body or the occurrence of an injury, which result in restriction of damage to the organism attacked or prevention/recovery from the infection caused by the attack.

Genes annotated directly (3):
- DEFB4A (defensin beta 4A): involved in, TAS PMID:16430960; IEA
- AvBD1 (avian beta-defensin 1): involved in, TAS PMID:16430960; IEA
- P46157: involved in, TAS PMID:16430960; IEA

Genes annotated directly: involved in, IBA (16):
DUOX1 A0A8V1A5B4 STAT2 NOX5 SCARI94 A0A8V0ZNN7 STAT5A STAT6 NOX1 CD163L NOX3 A0A8V0ZZW0 STAT4 STAT3 STAT1 LOC121113258

Genes annotated directly: involved in, IEA (42):
- A0A8V0XVQ3
- A0A8V0Y5K4
- A0A8V0Y5L9
- A0A8V0YIF6
- A0A8V0YIQ0
- ACOD1 (aconitate decarboxylase 1)
- ACOD1L (aconitate decarboxylase 1-like)
- AvBD10 (avian beta-defensin 10)
- AvBD13 (avian beta-defensin 13)
- AvBD14 (avian beta-defensin 14)
- AvBD3 (avian beta-defensin 3)
- AvBD5 (avian beta-defensin 5)
- AvBD6 (avian beta-defensin 6)
- AvBD7 (avian beta-defensin 7)
- AvBD8 (avian beta-defensin 8)
- AvBD9 (avian beta-defensin 9)
- CATH1 (cathelicidin 1)
- CATH2 (cathelicidin 2)
- CATH3 (cathelicidin 3)
- CATHB1 (cathelicidin B1)
- CD40 (CD40 molecule)
- CXCL12 (C-X-C motif chemokine ligand 12)
- CXCL13 (C-X-C motif chemokine ligand 13)
- CXCL13L1 (C-X-C motif chemokine ligand 13 like 1)
- CXCL13L3 (C-X-C motif chemokine ligand 13-like 3)
- CXCL8 (C-X-C motif chemokine ligand 8)
- FADD (Fas associated via death domain)
- IFNA3 (interferon)
- IFNKL1 (interferon kappa-like 1)
- IFNW1 (interferon omega 1)
- IL8L1 (interleukin 8-like 1)
- IL8L2 (interleukin 8 like 2)
- LOC100858177 (interferon type A1/A2-like)
- LOC121106526 (interferon type A1/A2-like)
- LOC121108631 (interferon type A1/A2-like)
- LOC768614 (interferon type A3-like)
- LOC776018 (interferon type A1/A2-like)
- LYN (LYN proto-oncogene, Src family tyrosine kinase)
- MAPK3 (mitogen-activated protein kinase 3)
- P80389
- PIK3CD (phosphatidylinositol-4,5-bisphosphate 3-kinase catalytic subunit delta)
- TBK1 (TANK binding kinase 1)

Identifier: GO:0006952
Synonyms: defence response; physiological defense response
Parent terms: is a response to stress
Child terms with annotated genes: behavioral defense response (2); defense response to tumor cell (7); respiratory burst involved in defense response (1); inflammatory response (122); cellular defense response (1); defense response to bacterium (97); defense response to fungus (9); defense response to virus (83); defense response to other organism (212)
